LDHAL6B
Homo sapiens, Harmonizome dataset Pathway Commons Protein-Protein Interactions

lactate dehydrogenase A-like 6B.  (NCBI Entrez Gene Database, 92483)

Link: http://www.ncbi.nlm.nih.gov/gene/92483
Set type: interacting protein
Association: protein-protein associations from low-throughput or high-throughput protein-protein interaction data
Measurement: association by data aggregation

Genes (16):
CAPN1, GNS, HNRNPD, SMS, NHERF1, ABCB8, SUV39H1, GDA, PRMT6, LDHA, KYNU, PRMT5, BCCIP, PEPD, NAGK, UBC
